Organism: Mus musculus
Source: Gene Ontology annotations
Aspect: biological process
Evidence codes: IBA biological aspect of ancestor; IDA direct assay; NAS non-traceable author statement

Genes annotated directly (4):
- Apold1 (apolipoprotein L domain containing 1): involved in, IBA
- Ceacam1 (CEA cell adhesion molecule 1): involved in, IDA PMID:16680193
- Cul7 (cullin 7): involved in, NAS PMID:12904573
- Vegfa (vascular endothelial growth factor A): acts upstream of or within, IDA PMID:18772315

Shown not to apply (1):
- Bmpr1a (bone morphogenetic protein receptor, type 1A): involved in, IDA PMID:20406889

Further genes annotated to more specific terms (39):
- Dicer1 (dicer 1, ribonuclease type III)
- Foxj2 (forkhead box J2)
- Cldn5 (claudin 5)
- Acvrl1 (activin A receptor, type II-like 1)
- Btg1 (BTG anti-proliferation factor 1)
- Ctnnb1 (catenin beta 1)
- S1pr3 (sphingosine-1-phosphate receptor 3)
- Rhob (ras homolog family member B)
- S1pr2 (sphingosine-1-phosphate receptor 2)
- Ikbkb (inhibitor of kappaB kinase beta)
- Jag1 (jagged 1)
- Vcl (vinculin)
- Dsg2 (desmoglein 2)
- Proc (protein C)
- Vezf1 (vascular endothelial zinc finger 1)
- Vhl (von Hippel-Lindau tumor suppressor)
- Id1 (inhibitor of DNA binding 1, HLH protein)
- Cdh5 (cadherin 5)
- Tmem100 (transmembrane protein 100)
- Bmp6 (bone morphogenetic protein 6)
- Add1 (adducin 1)
- Tnf (tumor necrosis factor)
- Rock2 (Rho-associated coiled-coil containing protein kinase 2)
- Il1b (interleukin 1 beta)
- Mrtfa (myocardin related transcription factor A)
- Rock1 (Rho-associated coiled-coil containing protein kinase 1)
- Zeb1 (zinc finger E-box binding homeobox 1)
- Atoh8 (atonal bHLH transcription factor 8)
- Zdhhc21 (zinc finger, DHHC domain containing 21)
- Notch1 (notch 1)
- Etv2 (ets variant 2)
- Tnfrsf1a (tumor necrosis factor receptor superfamily, member 1a)
- Tgfbr1 (transforming growth factor, beta receptor I)
- Notch4 (notch 4)
- Gdf2 (growth differentiation factor 2)
- Bmp4 (bone morphogenetic protein 4)
- F11r (F11 receptor)
- Plcb1 (phospholipase C, beta 1)
- Akap11 (A kinase anchor protein 11)

GO term: regulation of endothelial cell differentiation
Any process that modulates the frequency, rate or extent of endothelial cell differentiation.
Identifier: GO:0045601
Parent terms: is a regulation of epithelial cell differentiation
Regulates: regulates endothelial cell differentiation
Child terms with annotated genes: negative regulation of endothelial cell differentiation (12); positive regulation of endothelial cell differentiation (12); regulation of blood vessel endothelial cell differentiation (1); regulation of endothelial cell development (20)
